# PEER

Organism: Homo sapiens
Source: Harmonizome dataset CCLE Cell Line Gene CNV Profiles
Set type: cell line
Association: gene-cell line associations by copy number variation of gene across cell lines
Measurement: copy number variation by microarray

Human T cell leukemia; established from the peripheral blood of a 4-year-old girl with T cell acute lymphoblastic leukemia (T-ALL) in second relapse in 1977; cell lines BE-13 (DSM ACC 396) and PEER show identical DNA fingerprints and hence share common origin, presumably due to cross-ontamination; however, their diploid and tetraploid karyotypes indicative of earlier and later passage numbers, respectively, suggest that BE-13 is derived from PEER, rather than vice-versa. (BRENDA Tissue and Enzyme Source Ontology, BTO_0001959)

High copy number (506):
ST8SIA5, CCKBR, RRM1, TRIM21, STIM1, LOC100506082, BRAF, PLAC8, COPS4, OR52B4, IBSP, DMP1, DSPP, MIR5705, HSD17B13, SPARCL1, NUDT9, HSD17B11, KLHL8, SEC31A, HPSE, COQ2, THAP9, THAP9-AS1, GPAT3,
LIN54, ENOPH1, HNRNPDL, SCD5, MIR575, LINC00575, HNRNPD, BMP3, TMEM150C, PRKG2, FGF5, IMMP2L, LINC01088, NKX6-1, MIR4451, WDFY3-AS2, EMCN, DDIT4L, LOC256880, H2AZ1, LINC01094, ANXA3, NAA11, LOC100506746, C4orf36,
HSP90AB3P, PRDM8, TACR3, UBE2D3, CISD2, HELQ, MRPS18C, ABRAXAS1, CDS1, PAQR3, WDFY3, FRAS1, ADAD1, IL2, PKD2, ABCG2, SLC9B1, SLC9B2, BDH2, TRMT10A, MTTP, DNAJB14, DAPP1, LAMTOR3, CENPE,
PPP3CA-DT, C4orf17, ADH7, LINC00989, GK2, PCAT4, PPP3CA, LINC01216, SPP1, ANKRD50, CFAP299, MEPE, SLC10A6, PTPN13, PYURF, PIGY, HERC6, HERC5, SMARCAD1, HPGDS, MRPL1, NFKB1, PPA2, ARHGEF38-IT1, ADH5,
AFF1, OCM2, AIMP1, GIMD1, ATOH1, C4orf33, TBCK, MANBA, PPM1K, PRDM5, ANTXR2, FGF2, TIGD2, BLTP1, IL21, CETN4P, BBS12, PLK4, HSPA4L, SLC25A31, BMP2K, TNIP3, RAP1GDS1, ADH6, PCNAP1,
ADH1A, ADH1B, ADH1C, MYOZ2, PDLIM5, SOWAHB, STBD1, MIR4450, GPRIN3, DKK2, NUDT6, ARSJ, SLC39A8, CXXC4, CNOT6L, TET2, MIR3684, EIF4E, METAP1, ARHGEF38, GSTCD, INTS12, CTDSPL, FAM13A-AS1, INTU,
NAP1L5, HERC3, NPNT, TRPC3, BBS7, EXOSC9, CCNA2, SMIM43, ANXA5, PP12613, CCDC158, STPG2, NDNF, TRAM1L1, PAPSS1, MAD2L1, PDHA2, PPP1R9A, ADH4, MIR3667HG, LOC100507053, LINC01061, ARLN, USP53, FABP2,
CCNI, SEPTIN11, CXCL13, SNORA24, SNHG8, SYNPO2, CCNG2, MIR1973, FAM13A, MIR1243, LARP7, ZGRF1, MIR302D, MIR302B, MIR302C, MIR367, MIR302A, NEUROG2, LSM6, LINC01095, ZNF827, SLC10A7, C4orf51, MMAA, FAT4,
MIR2054, METTL14, DDX11L10, PRSS12, PCDH10, CEP170P1, LOC645513, SGMS2, SEC24B-AS1, MCUB, CASP6, PLA2G12A, CFI, RRH, LRIT3, GAR1, SHROOM3, PGRMC2, LARP1B, LINC01091, ENPEP, PITX2, SPRY1, ELOVL6, EGF,
CSN1S2AP, HTN1, STATH, HTN3, SULT1E1, CSN1S1, CSN2, NUP54, TSPAN5, MIR548G, UBA6-DT, GNRHR, STAP1, CENPC, TMPRSS11D, SEC24D, DUX4L7, PABPC4L, PCDH18, ABHD18, SCARB2, FAM47E-STBD1, FAM47E, ART3, TBC1D9,
NDST4, UGT8, MIR577, ALPK1, AP1AR, TIFA, CXCL2, THAP6, RCHY1, ABCE1, ANAPC10, LOC441025, HADH, CYP2U1, LEF1-AS1, BMPR1B, UGT2B4, UGT2A2, UGT2A1, SULT1B1, UBA6, OTUD4, PPBPP2, CXCL3, SMAD1,
SEC24B, USO1, CXCL10, CXCL11, CXCL9, LINC00221, CDKL2, G3BP2, MFSD8, RUFY3, PDE5A, SMR3B, CSN3, ODAM, FDCSP, PRR27, CSN1S2BP, OPRPN, CABS1, SDAD1, NAAA, AMTN, MUC7, TMPRSS11A, SCOC-AS1,
CLGN, SCOC, TMPRSS11GP, UGT2A3, LEF1, FAM241A, GRSF1, DCK, MRPS33, BANK1, CAMK2D, PARM1, UCP1, IL15, ELMOD2, ENAM, UTP3, JCHAIN, ODAPH, SMR3A, RPL34, ETNPPL, OSTC, EPHA5-AS1, COL25A1,
AMBN, PF4V1, CXCL1, PF4, PPBP, CXCL5, TMPRSS11BNL, FTLP10, TMPRSS11B, EPHA5, EPGN, ANK2, SETD7, RAB33B, MGST2, CXCL8, LOC728040, COX18, AFM, PPEF2, FAT1, NDST3, NOAZFP, RNF150, SLC7A11,
LINC00499, MOB1B, LINC00290, BTC, NOCT, RPL34-DT, CXCL6, MGARP, NDUFC1, JADE1, PDLIM3, CFAP96, CCDC110, UFSP2, ANKRD37, LRP2BP, RASGEF1B, UGT2B7, AFP, ALB, EREG, SNCA, SNCA-AS1, NAA15, TLR3,
GC, QRFPR, ANKRD17, AREG, USP38, RASSF6, LOC90834, BRD1, LINC00616, UGT2B11, SLED1, ACSL1, MIR3945, LOC731424, HHIP-AS1, HHIP, STOX2, GUSBP5, ELF2, SMARCA5, SYT14P1, LOC550113, UNC5C, MGC45800, FREM3,
LOC728175, LINC01093, HELT, SLC7A11-AS1, CASP3, AFG2A, CENPU, NPFFR2, ACYP2, SORBS2, TRAPPC11, RWDD4, CLDN24, CLDN22, ING2, LOC389247, CDKN2AIP, TMEM178B, MTNR1A, FLJ38576, CIBAR1P2, WWC2-AS2, TECRL, F11, MIR1305,
CFAP97, SLC25A4, MMRN1, KLKB1, CYP4V2, IRF2, SNX25, INPP4B, F11-AS1, TENM3, DCTD, CFAP418-AS1, LOC339975, ENPP6, GYPE, MTHFD2L, GYPB, MAML3, SCLT1, TRIML2, ZFP42, TRIML1, GRID2, WWC2, ADAMTS3,
TMPRSS11F, FAM149A, GUCY1A2, ARHGAP24, FRG1, HSP90AA4P, GYPA, RBM33, GAB1, LIN52, GNG2, DUX4L4, AHI1, FRG2, TCTN2, MYB, NME4, PGAP6, LOC100134368, YTHDC1, DECR2, AXIN1, SLC4A4, IFNW1, IFNA4,
IFNA7, IFNA21, IFNA14, IFNA17, OR52K1, OR52K2, MIR31, MRPL28, RAB11FIP3, IFNE, IFNA5, IFNA1, IFNA6, KLHL9, IFNA13, IFNA2, IFNB1, IFNA8, IFNA16, IFNA22P, PRIMPOL, MIR31HG, PDPN, PRDM2, OR52M1,
IFNA10, HACD4, LINC01060, FOXD4, DOCK8-AS1, ZNG1A

Low copy number (1038):
LINC01085, FBXW7, FUT8, GPR174, RALGPS2, FIG4, MTRNR2L6, ENTR1, PMPCA, GBP3, C9orf163, INPP5E, SEC16A, LRCH2, LOC100422737, LCN9, SOHLH1, TMEM250, LCN1, OBP2A, LINC01502, PAEP, UBAC1, GOLGA3, LINC00649,
BRD3OS, FCN2, FCN1, MIR3689D2, MIR3689D1, MIR3689C, MIR3689B, MIR3689A, MIR3689F, MIR3689E, PLPP7, GLT6D1, KCNT1, CAMSAP1, RNU6ATAC, C8G, LCNL1, CLIC3, PTGDS, LCN12, PAXX, DPP7, LCN8, LCN15, DIPK1B,
SNHG7, LOC100128593, LCN6, SNORA17A, SNORA17B, LCN10, CCDC183, CCDC183-AS1, TMEM141, LHX2, MIR601, CRB2, GAPVD1, LOC401557, ZMYND19, DPH7, MYMK, FAM163B, SLC25A25-AS1, PTGES2-DT, PTGES2, ODF2, BBLN, COQ4, SLC27A4,
TRUB2, GTF3C4, CERCAM, MIR219A2, MIR219B, SWI5, URM1, GOLGA2, TTF1, RPL7A, CACFD1, ADAMTS13, SURF1, SURF2, SURF4, SURF6, MED22, SNORD36A, SNORD36C, SNORD36B, STKLD1, SNORD24, REXO4, SLC2A6, OBP2B,
GBGT1, SNORD62B, SNORD62A, PRRC2B, FAM78A, OR1J4, OR1J2, OR1J1, OR1L8, OR1N2, OR1N1, MIR4669, UCK1, OR1L4, OR1L3, ENTPD2, MAN1B1-DT, LINC02908, FUT7, UAP1L1, NPDC1, ABCA2, MAN1B1, SAPCD2, OR1L1,
AGPAT2, MIR600HG, EGFL7, MIR600, MIR126, STRBP, GPR21, MIR4674, FBXW5, LRRC26, MIR3621, AJM1, EDF1, MAMDC4, RABL6, MIR4479, PHPT1, MIR4292, GRIN1, TRAF2, ARRDC1-AS1, ARRDC1, ANAPC2, RNF208, TMEM203,
NDOR1, CIMIP2A, RNF224, SLC34A3, CYSRT1, STPG3-AS1, TUBB4B, TPRN, SSNA1, STPG3, NRARP, NELFB, ENTPD8, NSMF, NOXA1, FOXD4L5, ZBTB26, ZBTB6, DBH, ADGRD2, NR5A1, GOLGA1, ARPC5L, RPL35, RABEPK,
HSPA5, WDR38, LOC100129034, MRPL41, OLFM1, MIR602, EHMT1, NRON, ZBTB43, POMT1, SARDH, LDB2, PPP1R26-AS1, GLE1, SLC25A25, NAIF1, MED27, EEIG1, DPM2, PIP5KL1, ZER1, CIZ1, ST6GALNAC4, ST6GALNAC6, DDX31,
MIR199B, MIR3154, BARHL1, WDR5, C9orf78, RALGDS, ZBTB34, MIR2861, CDK9, MIR3960, FPGS, CFAP157, MIR3911, PTRH1, STXBP1, TTC16, SH2D3C, TOR2A, PTGS1, LHX6, MORN5, MRRF, NDUFA8, RBM18, NACC2,
RXRA, SNORD90, OR5C1, OR1K1, OR1B1, OR1L6, OR1Q1, MIR181B2, MIR181A2, MIR181A2HG, CFAP77, GABRA3, PNPLA7, OLFML2A, NEK6, ANGPTL2, MAPKAP1, PBX3, ADAMTSL2, PPP1R26, CELP, MEGF9, CDK5RAP2, ZDHHC12, LOC100506100,
SH3GLB2, DOLK, PKN3, SPACA9, AK1, MIR4672, RPL12, SNORA65, ZNF79, SPOUT1, TBC1D13, ENDOG, PHYHD1, LRRC8A, DNM1, SETX, NTMT1, ASB6, PTGES, TOR1A, TOR1B, GTF3C5, NUP214, ENG, PDCL,
DYNC2I2, RC3H2, SPTAN1, SCAI, BRD3, NIBAN2, PSMB7, NTNG2, EXOSC2, SLC2A8, FOXD4L3, ZNG1E, PIERCE1, MRPS2, DNLZ, CARD9, LOC100288842, PSMD5, LCN2, LINC02913, LINC00963, SET, IER5L, LRSAM1, KYAT1,
NUP188, GARNL3, C9orf50, GFI1B, TSC1, CRAT, MIR4478, GGTA1P, NR6A1, RABGAP1, GPR107, NCS1, AK8, PPP6C, AMBP, KIF12, MVB12B, LRRC37A5P, GNG10, UGCG, MIR4668, SHOC1, SUSD1, RAPGEF1, LOC100272217,
PRDM12, MIGA2, KLF4, DOLPP1, FBXW2, DKFZP434A062, GPSM1, CUTALP, SNAPC4, CEL, COL12A1, LOC100506804, COX7A2, PRRX2, PHF19, ABO, SPATA31J1, LINC02907, LINC00474, RALGPS1, PTPA, OR13C4, OR13F1, OR13D1, LOC286367,
OR13C9, TMEM268, ATP6V1G1, MIR455, SLC46A2, LOC643339, POLE3, ALAD, HDHD3, BSPRY, C9orf43, ASS1, OR2K2, SNORA70C, TRIM32, BRINP1, MIR4673, RAD23B, C5, CDC50A, TRAF1, POU4F2, RUFY1, TLR4, SENP6,
MIR4634, SFXN1, DRD1, OR13C3, OR13C8, NIPSNAP3A, NIPSNAP3B, PPP3R2, RNF20, SLC31A2, FKBP15, PRPF4, RNF183, CDC26, RGS3, DGKB, WDR31, CDHR2, GPRIN1, RNF44, SNCB, MIR4281, LOC100507387, NHP2, RMND5B,
GMCL2, N4BP3, FAM153CP, PROP1, ARL10, KIAA1191, HIGD2A, NOP16, FUBP3, LMX1B, CPEB4, FRRS1L, ACTL7B, ACTL7A, MIR32, TMEM245, ABITRAM, GSN, MIR147A, HNRNPH1, EDN1, TXN, TXNDC8, SMC2, CNTRL,
TAL2, TTLL11, MSX2, ZNF879, ZNF354C, ZNF454, TNFSF15, TNFSF8, PGAP4, BOD1, LOC100505478, FAM193B, TMED9, B4GALT7, PDLIM7, DDX41, DOK3, PFN3, F12, PRR7, DBN1, TMEM38B, FAM225A, SLC31A1, ZFP37,
LHX3, FAF2, CLTB, GRK6, PRR7-AS1, INIP, SIMC1, C5orf47, NSG2, ELP1, STOM, FKTN, RAB14, TTC29, LOC100506990, ABL1, HTR1B, USP20, AACSP1, MSANTD3-TMEFF1, TMEFF1, CAVIN4, FLJ16171, TOR4A, CPLX2,
GRIN3A, BAAT, ZNF189, MRPL50, ALDOB, LOC285593, STC2, SLC34A1, FGFR4, EIF4E1B, FNBP1, SNX30, ZNF618, LOC643201, QSOX2, HIVEP1, MUSK, SLC44A1, ATP13A5, FSD1L, HNRNPAB, PHYKPL, CTNNAL1, PTPN3, ECPAS,
ZNF483, PTGR1, ADTRP, RNU6-34P, RNU6-33P, MYO6, CLK4, ZNF354A, ZNF354B, ZFP2, MIR3074, MIR24-1, MIR27B, MIR23B, IMPG1, MIR2278, COL5A1, MSANTD3, STX17-AS1, IL3, WHRN, TUBBP5, MIR4460, AKNA, MXD3,
PRELID1, RAB24, LMAN2, RGS14, LOC202181, ZNF346, UIMC1, TNC, P4HA2, SLC35D2, DNAJC25, DNAJC25-GNG10, HSDL2, CCDC180, XPA, NCBP1, FOXE1, ANP32B, HEMGN, TRMO, HK3, FILIP1, TSPAN17, GRM6, DAB2IP,
ADAMTS2, FAM225B, FANCC, TEX10, CSF2, ACSL6, PRMT9, MIR4633, ISOC1, ORM1, NANS, ZNF367, HABP4, PRXL2C, LOC441455, HSD17B3, MINAR2, ZNF510, TRIM14, ZNF782, LOC100132781, LOC158434, CTSV, SUGT1P4-STRA6LP-CCDC180, LOC100499484,
GAS2L1P2, TDRD7, TMOD1, EDNRA, LOC100289673, MAB21L2, ALG2, SEC61B, GALNT12, STX17, ANKS6, NR4A3, TMEM184C, SLIT2-IT1, MIR4799, SLC27A6, ZNF883, THOC3, SMIM20, FBP2, FBP1, DENND1A, CDC14B, LINC00092, UNC5A,
TSTD2, MIR548T, LPAR1, LOC340017, MIR218-1, LTC4S, MIR1229, MGAT4B, TBC1D9B, ERP44, MAPK9, MAML1, CANX, TGFBR1, TBC1D2, OR13C5, PTPDC1, MIR4291, BARX1, NUTM2F, LINC02603, SLC71A2, MIRLET7F1, MIRLET7A1, MIRLET7D,
OR13C2, PACRGL, CYLC2, SCGB3A1, FAM120AOS, NINJ1, PLPPR1, TMED7, TICAM2, TMED7-TICAM2, ANKRD19P, BICD2, FGD3, CDO1, ATG12, NOL8, LINC00475, SNORA84, MIR3651, OGN, LOC100128361, COL27A1, CACNA1B, SOD3, MIR573,
SLC34A2, ANAPC4, SEPSECS, SLC71A3P, PDLIM4, MIR3936, SLC22A4, LOC158435, GRAMD2B, ARL14EPL, LINC01023, RBPJ, MIR4275, LINC00992, MIR340, SQSTM1, MRNIP, FNIP1, PTBP3, NEDD4L, ZNF169, ABCA1, LOC100132077, HINT1, LYRM7,
CNOT6, PLRG1, FGG, FGA, OR2Y1, CCDC112, TRIM36, PGGT1B, FLT4, FAM120A2P, ASPN, FEM1C, SUSD3, OMD, LOC100128076, CBY3, IL4, CCNI2, IL13, SEPTIN8, ERCC6L2-AS1, IPPK, AP3S1, KIAA1958, ZBTB46,
SEL1L3, PI4K2B, SEPSECS-DT, ZCCHC4, MIR3936HG, FAM170A, ADAMTS19, SNCAIP, SNCAIP-AS3, ALDH7A1, PHAX, LOC100505912, SLC28A3, HNRNPK, QNG1, MIR7-1, LVRN, PRSS1, MIR3688-1, MIR3688-2, CORO2A, AOPEP, C4orf46, ETFDH, PPID,
LOC100505841, INVS, NAF1, SRFBP1, LOX, RNF130, PHACTR1, YTHDC2, TSSK1B, SFRP2, RNF175, TLR2, LRAT, FGB, RBM46, LINC00847, HEIH, MGAT1, PHF2, WNK2, FAM120A, ZNF484, IL5, KIF3A, RAD50,
NSD1, PRRC1, C5orf63, SPMIP10, DHX15, CEP120, SEMA6A, RXFP1, ISCA1, ZFP62, TBC1D19, TMEM144, GKAP1, RMI1, MAN2A1, DELEC1, ZNF474, SNORD73A, C9orf152, BTNL9, FNIP2, PRSS48, TUT7, LOC100507346, GASK1B,
LAP3, MED28, CLRN2, SLC25A46, CCKAR, SNX2, SPATA31D5P, SPATA31D4, MIR4638, EPB41L4A-AS2, STIM2, ANXA2P1, DCP2, MIR4670, SPTLC1, IRF1, NFIL3, FTMT, ASTN2-AS1, UBQLN1, IDNK, FBN2, HRH2, CTXN3, SLC12A2-DT,
MARCHF3, SLC12A2, GADD45G, LGI2, ERCC6L2, CFAP95-DT, LOC100129316, MAMDC2-AS1, PTAR1, TLE1, PRDM6, PPIC, TIGD4, NAA35, ADGRA3, SLC22A5, KIF27, RAPGEF2, GAS1, LOC100506834, TMEM232, GFPT2, KCNIP4-IT1, S1PR3, LOC286238,
MIR4289, RPS3A, OR2V1, TKTL2, TMA16, EPB41L4A-AS1, SNORA13, SH3D19, DCAF16, QDPR, LOC729732, SPATA31D3, SPATA31D1, TRIM41, ROR2, MIR4290, ECM2, MIR3910-1, MIR3910-2, AUH, DTWD2, LINC01097, LINC01096, NKX3-2, MIR5091,
MND1, TRIM2, STARD4, KCNN2, TSLP, LINC01501, CKS2, MIR3153, SMC5-DT, PAPPA, HSD17B4, CSNK1G3, GOLM1, SVEP1, CHSY3, GBA3, LOC494127, LINC02872, SPATA31C2, NPY2R, RAPGEF6, CDK20, NREP-AS1, NCAPG, OR2V2,
TRIM7, CDC42SE2, LOC286370, BOD1L1, TRIM52, RASEF, SECISBP2, CCDC149, FHDC1, KLF9, SMC5, CTSLP8, LOC389765, MIR3140, EPB41L4B, FHIP1A, SPATA31E1, LOC392364, MIR4453HG, MIR4453, PALM2AKAP2, MAP9, ZNF462, C1QTNF7, NXNL2,
NPY1R, ANP32CP, NPY5R, FAM184B, PPARGC1A, CARINH, CPEB2, LOC441454, DCHS2, PDE1C, CAMK4, CENPP, PRR16, NREP, DIRAS2, GRIA2, MEGF10, UNQ6494, LOC286359, TARP, CFAP95, GABBR2, SNX24, CTSL3P, CTSL,
GLRB, PDGFC, AMPD3, LOC440173, CC2D2A, CD38, TLE4, ZBED11, RASGEF1C, FGFBP2, FGFBP1, TAPT1, TAPT1-AS1, CPEB2-DT, TDO2, ASIC5, GUCY1B1, TMEM131L, LINC00641, WDR36, LMNB1, SIM1, SEMA4D, POU3F2, PABIR1,
TMEM252, ARFIP1, C9orf153, TMEM154, PGM5-AS1, HMGN3-AS1, HMGN3, SHC3, NTRK2, SPIN1, BST1, FBXL5, MIR572, HS3ST1, OR5AU1, IRAK1BP1, NDUFAF4, RFK, RPSAP9, GK3, MSMO1, MIR578, MIR548AU, FAM218A, CEP78,
PRKACG, VPS13A-AS1, PSAT1, FBXL4, ZNF608, FER, AGTPBP1, HSP90AB2P, FOXB2, PCA3, MIR2113, PGM5, RFX6, LCA5, MMS22L, CCNC, PRDM13, IARS1, MANEA, ELOVL4, HS3ST5, PTCH1, TRIM61, KLHL2, TRIM60,
APELA, MCHR2, MCHR2-AS1, BANCR, ENTREP1, PHIP, COQ3, SLIT2, PNISR, PJA2, RSPH4A, TSPYL4, ARHGAP10, DCLK2, C9orf40, CARNMT1, CARD19, RFPL4B, EPB41L4A, FAM229B, CCN6, TUBE1, ZFAND5, GPRC6A, KPNA5,
FAM162B, ZUP1, ALDH1A1, FLJ20518, TRPM6, AMD1, GTF3C6, TSTD3P, SLC60A2, ANKRD30A, IBTK, TPBG, RPF2
